# NIGULDIPINE

Organism: Homo sapiens
Source: DSigDB
Evidence: Therapeutic Target Database

Inhibitor (4):
ADRA1A, ADRA1B, ADRA1D, CACNA1C
